microRNA set: Nol10
Species: Mus musculus
Database: miEAA, miRTarBase mature

microRNAs (21):
- mmu-miR-105
- mmu-miR-149-5p
- mmu-miR-150-5p
- mmu-miR-1896
- mmu-miR-291a-3p
- mmu-miR-291a-5p
- mmu-miR-291b-5p
- mmu-miR-294-3p
- mmu-miR-295-3p
- mmu-miR-298-5p
- mmu-miR-302a-3p
- mmu-miR-302b-3p
- mmu-miR-302d-3p
- mmu-miR-3064-5p
- mmu-miR-3085-3p
- mmu-miR-3087-3p
- mmu-miR-3110-5p
- mmu-miR-3470b
- mmu-miR-5125
- mmu-miR-5127
- mmu-miR-709
